GO term: serotonin catabolic process
Species: Drosophila melanogaster
Database: Gene Ontology annotations
Description: The chemical reactions and pathways resulting in the breakdown of serotonin (5-hydroxytryptamine), a monoamine neurotransmitter occurring in the peripheral and central nervous systems, also having hormonal properties.
Identifier: GO:0042429
Synonyms: serotonin breakdown; serotonin catabolism; serotonin degradation
Parent terms: is a phenol-containing compound catabolic process; is a serotonin metabolic process; is a indole-containing compound catabolic process; is a primary amino compound catabolic process
Aspect: biological process
Evidence codes: IMP mutant phenotype

Genes annotated directly (1):
- speck (speck): involved in, IMP PMID:32955431
